Insulin-like
Homo sapiens, Harmonizome dataset InterPro Predicted Protein Domain Annotations

Link: https://www.ebi.ac.uk/interpro/entry/IPR016179
Set type: protein domain
Association: protein-protein domain associations by sequence similarity to domain signatures
Measurement: association by computational motif search

Genes (11):
- IGF1 (insulin like growth factor 1)
- IGF2 (insulin like growth factor 2)
- INS (insulin)
- INS-IGF2 (INS-IGF2 readthrough)
- INSL3 (insulin like 3)
- INSL5 (insulin like 5)
- INSL6 (insulin like 6)
- LRSAM1 (leucine rich repeat and sterile alpha motif containing 1)
- RLN1 (relaxin 1)
- RLN2 (relaxin 2)
- RLN3 (relaxin 3)
